positive regulation of adenylate cyclase activity
Mus musculus, Gene Ontology annotations

Any process that activates or increases the frequency, rate or extent of adenylate cyclase activity.

Identifier: GO:0045762
Synonyms: positive regulation of adenylyl cyclase activity; up regulation of adenylate cyclase activity; up-regulation of adenylate cyclase activity; upregulation of adenylate cyclase activity
Parent terms: is a positive regulation of cyclase activity; is a regulation of adenylate cyclase activity; is a positive regulation of lyase activity
Child terms with annotated genes: activation of adenylate cyclase activity (13)
Aspect: biological process
Evidence codes: IDA direct assay; IMP mutant phenotype; ISO sequence orthology; ISS sequence or structural similarity

Genes annotated directly (5):
- Cacna1c (calcium channel, voltage-dependent, L type, alpha 1C subunit): involved in, IDA PMID:24086669
- Cacna1d (calcium channel, voltage-dependent, L type, alpha 1D subunit): involved in, IDA PMID:24086669
- Nf1 (neurofibromin 1): acts upstream of or within, IMP (positively regulates adenylate cyclase activity) PMID:11788835
- Orai1 (ORAI calcium release-activated calcium modulator 1): involved in, ISS; ISO
- Stim1 (stromal interaction molecule 1): involved in, ISS; ISO

Genes annotated directly: involved in, ISO (4):
Timp2, Adrb1, Akap5, Hpca

Further genes annotated to more specific terms (13):
- Vipr2 (vasoactive intestinal peptide receptor 2)
- Gnal (guanine nucleotide binding protein, alpha stimulating, olfactory type)
- Ghrhr (growth hormone releasing hormone receptor)
- Calca (calcitonin/calcitonin-related polypeptide, alpha)
- Adcy7 (adenylate cyclase 7)
- Acr (acrosin prepropeptide)
- Adcy1 (adenylate cyclase 1)
- Adcy3 (adenylate cyclase 3)
- Drd1 (dopamine receptor D1)
- Adcyap1 (adenylate cyclase activating polypeptide 1)
- Adcy2 (adenylate cyclase 2)
- Lhcgr (luteinizing hormone/choriogonadotropin receptor)
- Adcy4 (adenylate cyclase 4)
